Organism: Homo sapiens
Source: Rat Genome Database disease ontology annotations
Evidence codes: IAGP association of genotype and phenotype

Genes annotated directly (1):
- ATP2A2 (ATPase sarcoplasmic/endoplasmic reticulum Ca2+ transporting 2): IAGP from ClinVar; IAGP from OMIM; IAGP from ClinVar PMID:25741868

Disease: Rhabdomyolysis 2
An autosomal dominant rhabdomyolysis attributable to dysregulated Ca(2+) homeostasis triggered predominantly by fever or infection, caused by heterozygous mutation in the ATP2A2 gene, which encodes the sarcoplasmic reticulum Ca(2+)-ATPase-2 (SERCA2), on chromosome 12q24.
Identifier: DOID:9009352
Synonyms: RHABDO2; Rhabdomyolysis, susceptibility to, 2
Parent terms: is a Rhabdomyolysis
